# HP_TALIPES_CALCANEOVALGUS

Organism: Homo sapiens
Source: MSigDB 2026.2.Hs, Human Phenotype Ontology

Talipes calcaneovalgus. Talipes calcaneovalgus is a flexible foot deformity (as opposed to a rigid congenital vertical talus foot deformity) that can either present as a positional or structural foot deformity depending on severity and/or causality. The axis of calcaneovalgus deformity is in the tibiotalar joint, where the foot is positioned in extreme hyperextension. On inspection, the foot has an \up and out\ appearance, with the dorsal forefoot practically touching the anterior aspect of the ankle and lower leg. [https://orcid.org/0000-0002-0736-9199]

Members (17):
- SPECC1L (sperm antigen with calponin homology and coiled-coil domains 1 like)
- VPS33B (VPS33B late endosome and lysosome associated)
- PLA2G6 (phospholipase A2 group VI)
- FBLN5 (fibulin 5)
- ATRX (ATRX chromatin remodeler)
- KDM2B (lysine demethylase 2B)
- VIPAS39 (VPS33B interacting protein, apical-basolateral polarity regulator, spe-39 homolog)
- LMX1B (LIM homeobox transcription factor 1 beta)
- CHRNG (cholinergic receptor nicotinic gamma subunit)
- DHCR7 (7-dehydrocholesterol reductase)
- ELN (elastin)
- PMP22 (peripheral myelin protein 22)
- NEFL (neurofilament light chain)
- ERMARD (ER membrane associated RNA degradation)
- ALDH18A1 (aldehyde dehydrogenase 18 family member A1)
- DST (dystonin)
- KCNK3 (potassium two pore domain channel subfamily K member 3)

Exact source: HP:0001884
